Gene set: GATA4
Species: Homo sapiens
Database: Enrichr library Transcription Factor PPIs
Set type: proteins that physically interact with the named protein or belong to its complex

Genes (42):
ACTB, ALX4, AR, CCNT1, CDK9, CRIP2, EP300, EZH1, EZH2, FOS, HAND2, HDAC2, ID1, ID2, ID3, JARID2, KDM6A, KLF13, MAPK1, MAPK3, MDC1, MED1, MEF2C, NFATC4, NKX2-5,
NR5A1, PIAS1, PPARA, PRKACA, PTK2, SMAD1, SMAD2, SMAD3, SMAD4, SMARCA4, SMARCD3, SP1, SRF, SUZ12, UBC, ZBTB3, ZFPM2
